DisGeNET
Organism: Homo sapiens
Source: Enrichr
Each entry lists genes associated with a disease.

CHRNB2, ATXN7, TTPA, PMP22, ABAT (Hyporeflexia)
AR, NR5A1, MAMLD1, COLEC10, CYP2B6, CDH11, CYP11A1, SRY (Hypospadias, penoscrotal)
AR, POR, SRD5A2, HSD3B2, GATA4 (Hypospadias, perineal)
APP, LEP, NPY, PRL, TRH, LYST (Hypothalamic Dysfunction Syndromes)
CETP, XBP1, APOC3, LPL, ANGPTL4, ANGPTL3 (Hypotriglyceridemia)
LMNA, CEP120, DYM, ZMPSTE24, FIG4 (Hypotrophic facial bones)
SFRP4, FLNA, COL11A1, TRIM37, AGA, ALX3, RUNX2 (Hypotrophic frontal sinus)
LMNA, GHR, PRRX1, OTX2, WNT3, PAX3, ZMPSTE24 (Hypotrophic nose)
IL1B, IL6, IRAK1, IRAK4, TNF, NOS2, HIF1A, VEGFA (Hypoxia-Ischemia, Brain)
IRF1, SLC22A4, IBD6, NOD2, IBD5 (INFLAMMATORY BOWEL DISEASE 5)
CCDST, STS, FLG, LBR, TGM5, TGM3 (Ichthyosis Vulgaris)
POMC, STXBP1, SCN9A, RAPGEF2, PMP22, SCN1A, TNRC6A, SAMD12 (Idiopathic Myoclonic Epilepsy)
KISS1, KCNK9, MKRN3, KISS1R, DLK1, CYP19A1 (Idiopathic central precocious puberty)
SLC12A3, VDR, CASR, CLCN5, SLC12A1, TRPV5, CLC, ADCY10 (Idiopathic hypercalciuria)
APP, ADAM10, APOE, AD12, AD10 (Idiopathic normal pressure hydrocephalus (INPH))
COL1A1, SPARC, BGLAP, LRP5, ESR1, CYP19A1 (Idiopathic osteoporosis)
TRIM63, CCL11, CCR5, CCR3, MDM2 (Idiopathic retroperitoneal fibrosis)
SPINK5, IL4R, SELP, PHF11, IL21R, PLA2G7, HAVCR1, MS4A2 (IgE RESPONSIVENESS, ATOPIC)
IL5, IGHG2, SERPINE1, TNFRSF9, TNF, HLA-DRB1 (IgE-mediated allergic asthma)
IL1RN, APC, IRAK3, HMOX1, NOD2, TNF, NOS2, PTGS2 (Ileal Pouches)
RSPH3, DNAAF4, DNAAF3, DNAAF11, DNAI1 (Immotile cilia)
C5, CRP, C1QA, C5AR1, IFNG, MASP2, GNE (Immune Complex Diseases)
STAT1, ACP5, LEPR, PLCG2, FOXP3 (Immune dysregulation)
CEBPA, FCGR3A, CXCR4, SH2D1A, IFNG, CD40LG (Immunodeficiency congenital)
HELLS, ATRX, CDCA7, DNMT3B, ZBTB24 (Immunodeficiency syndrome, variable)
IL5, RAI2, CD40, BTK, AFP, CD40LG (Immunoglobulin deficiency)
SETX, FMR1, TWNK, POLG, LRSAM1, DCAF8 (Impaired distal vibration sensation)
STXBP1, ATXN3, ATXN2, POLR3B, EEF2, ATXN1 (Impaired horizontal smooth pursuit)
AVPR2, NPHP1, SLC12A1, KCNJ1, AQP2 (Impairment of urinary concentration)
GALNS, PAGR1, SLC9A6, GAST, PLG (Impetigo)
TPH1, PTGER1, BDNF, MAOA, HTR1B, NOS1, COMT (Impulsive aggression)
BCL2, LBR, EGFR, MMP11, TP53, VEGFA (In situ cancer)
SLC9A6, MAPT, ADSL, PSEN1, GATAD2B (Inappropriate laughter)
CLDN7, CXCL8, OCLN, IL6, HTR3A, CLDN1 (Incontinence)
MVK, CASP10, FAS, WAS, NLRP1, FASLG (Increased IgA level)
THRA, UBE2A, ATP7B, MEN1, TP53, PRKACA (Increased body mass index)
CLCN7, LRP5, PTH1R, SOST, LEMD3 (Increased bone density in skeletal bones)
RET, AIRE, PRKAR1A, GNAS, NR3C1, PDE8B, MEN1 (Increased circulating cortisol level)
LPL, APOA5, LCAT, LDLRAP1, UBR1 (Increased circulating very-low-density lipoprotein levels)
GPSM2, CREBBP, RAB23, EP300, FLNA, RUNX2 (Increased circumference of foramen magnum)
